Organism: Homo sapiens
Source: miEAA, miRTarBase mature

microRNAs (2):
- hsa-miR-324-5p
- hsa-miR-421

microRNA set: LARS2
